Organism: Saccharomyces cerevisiae S288C
Source: Gene Ontology annotations
Aspect: molecular function
Evidence codes: IGI genetic interaction; IMP mutant phenotype

Genes annotated directly (2):
- GIT1 (Git1p): enables, IGI with PHO91 PMID:20133652; IMP PMID:20133652
- PHO91 (Pho91p): enables, IGI with GIT1 PMID:20133652; IMP PMID:20133652

GO term: glycerol-3-phosphate transmembrane transporter activity
Enables the transfer of glycerol-3-phosphate from one side of a membrane to the other. Glycerol-3-phosphate is a phosphoric monoester of glycerol.
Identifier: GO:0015169
Parent terms: is a organophosphate ester transmembrane transporter activity; is a carbohydrate derivative transmembrane transporter activity
